Organism: Homo sapiens
Source: Human Phenotype Ontology gene annotations

Genes with this phenotype in their diseases (3):
- FLNA (filamin A): Frontometaphyseal dysplasia (ORPHA:1826, occasional)
- MAP3K7 (mitogen-activated protein kinase kinase kinase 7): Frontometaphyseal dysplasia (ORPHA:1826, occasional)
- RBM8A (RNA binding motif protein 8A): thrombocytopenia-absent radius syndrome (OMIM:274000)

Further genes annotated to more specific terms (2):
- SALL4 (spalt like transcription factor 4)
- TBX5 (T-box transcription factor 5)

Phenotype: Shoulder muscle hypoplasia
Underdevelopment of muscles of the shoulder.
Identifier: HP:0008952
Synonyms: Underdeveloped shoulder muscle
Parent terms: is a Aplasia/Hypoplasia involving the shoulder musculature; is a Hypoplasia of the musculature
Child terms with annotated genes: Hypoplasia of deltoid muscle (2)
